Organism: Homo sapiens
Source: Enrichr library Jensen TISSUES
Set type: genes or proteins expressed in a tissue or cell type
Resource: http://tissues.jensenlab.org/

Genes (27):
- RHOA (ras homolog family member A)
- NME3 (NME/NM23 nucleoside diphosphate kinase 3)
- TIAM2 (TIAM Rac1 associated GEF 2)
- RAP2B (RAP2B, member of RAS oncogene family)
- CALM1 (calmodulin 1)
- HDHD5 (haloacid dehalogenase like hydrolase domain containing 5)
- HTR3A (5-hydroxytryptamine receptor 3A)
- ARHGEF19 (Rho guanine nucleotide exchange factor 19)
- SNX3 (sorting nexin 3)
- CCDC120 (coiled-coil domain containing 120)
- KNG1 (kininogen 1)
- NSMCE3 (NSE3 component of SMC5/6 complex)
- CYTH2 (cytohesin 2)
- SNX12 (sorting nexin 12)
- TTLL1 (TTL family tubulin polyglutamylase complex subunit L1)
- BAIAP2L2 (BAR/IMD domain containing adaptor protein 2 like 2)
- TUBGCP2 (tubulin gamma complex component 2)
- XK (X-linked Kx blood group antigen, Kell and VPS13A binding protein)
- MTMR9 (myotubularin related protein 9)
- CALM2 (calmodulin 2)
- TIAM1 (TIAM Rac1 associated GEF 1)
- CLASP2 (cytoplasmic linker associated protein 2)
- PDAP1 (PDGFA associated protein 1)
- MTMR7 (myotubularin related protein 7)
- CALM3 (calmodulin 3)
- HTR7 (5-hydroxytryptamine receptor 7)
- NTS (neurotensin)

Gene list: N1E-115_cell
